# Angiotensin-activated Signaling Pathway (GO:0038166)

Organism: Homo sapiens
Source: Enrichr library GO Biological Process 2026
Set type: genes annotated to a Gene Ontology biological process
Resource: http://www.geneontology.org/

Genes (12):
SRC, CAV1, ACTN2, AHCYL1, AGT, ACE, AGTR1, CA2, CAMK2A, SLC26A6, MAS1, PLA2G2A
